microRNA set: ELAC2
Species: Homo sapiens
Database: miEAA, miRTarBase mature

microRNAs (7):
hsa-miR-16-5p, hsa-miR-92a-3p, hsa-miR-183-5p, hsa-miR-877-3p, hsa-miR-615-3p, hsa-miR-484, hsa-miR-93-5p
